Set: Color blindness
Species: Homo sapiens
Database: Enrichr library DisGeNET
Set type: genes associated with a disease
Resource: https://www.disgenet.org

Genes (16):
MYP1, G6PD, ATF6, PCBP4, PDE6H, IK, CNGA3, GNAT2, INS, OPN1LW, OPA1, CREBBP, AMN, DYRK3, PAG1, EIF4E
